# PD194530

Organism: Homo sapiens
Source: Probes & Drugs

Targets (4):
- TEC (tec protein tyrosine kinase): biochemical pActivity 6.51
- LCK (LCK proto-oncogene, Src family tyrosine kinase): biochemical pActivity 7.36
- MAPK14 (mitogen-activated protein kinase 14): biochemical pActivity 4.69
- BTK (Bruton tyrosine kinase): inhibitor; covalent; biochemical pActivity 8.72; cellular pActivity 8.1
